Curated Gene Ontology annotations of one organism
Evidence codes: EXP inferred from experiment

extracellular region (cellular component, GO:0005576)
- P0DRA9 (Omega-lycotoxin-Lp1a): located in, EXP PMID:36588719

Organism: Lycosa praegrandis
